microRNA set: ZNF273
Species: Homo sapiens
Database: miEAA, NPInter mature

microRNAs (11):
- hsa-miR-21-3p
- hsa-miR-7-2-3p
- hsa-miR-7-1-3p
- hsa-miR-548o-3p
- hsa-miR-449c-3p
- hsa-miR-1323
- hsa-miR-34b-3p
- hsa-miR-329-3p
- hsa-miR-362-3p
- hsa-miR-590-3p
- hsa-miR-331-3p
